GO term: prostanoid biosynthetic process
Species: Canis lupus familiaris
Database: Gene Ontology annotations
Description: The chemical reactions and pathways resulting in the formation of prostanoids, any compound based on or derived from the prostanoate structure.
Identifier: GO:0046457
Synonyms: prostanoid anabolism; prostanoid biosynthesis; prostanoid formation; prostanoid synthesis
Parent terms: is a unsaturated fatty acid biosynthetic process; is a prostanoid metabolic process; is a icosanoid biosynthetic process
Child terms with annotated genes: prostaglandin biosynthetic process (11)
Aspect: biological process
Evidence codes: IEA electronic annotation

Genes annotated directly (2):
- TBXAS1 (thromboxane A synthase 1): involved in, IEA
- PTGES2 (prostaglandin E synthase 2): involved in, IEA

Further genes annotated to more specific terms (9):
- PTGS1 (prostaglandin-endoperoxide synthase 1)
- PLA2G10 (phospholipase A2 group X)
- PRXL2B (peroxiredoxin like 2B)
- DAGLB (diacylglycerol lipase beta)
- PTGDS (prostaglandin D2 synthase)
- PTGIS (prostaglandin I2 synthase)
- MIF (macrophage migration inhibitory factor)
- PTGS2 (prostaglandin-endoperoxide synthase 2)
- PTGES (prostaglandin E synthase)
